Organism: Homo sapiens
Source: miEAA, GO Annotations indirect mature

microRNAs (23):
- hsa-miR-1-3p
- hsa-miR-1272
- hsa-miR-1322
- hsa-miR-141-3p
- hsa-miR-1910-3p
- hsa-miR-193a-3p
- hsa-miR-193b-3p
- hsa-miR-200a-3p
- hsa-miR-212-5p
- hsa-miR-2682-5p
- hsa-miR-3176
- hsa-miR-34b-5p
- hsa-miR-3922-3p
- hsa-miR-4423-3p
- hsa-miR-449c-5p
- hsa-miR-4715-3p
- hsa-miR-615-3p
- hsa-miR-6511a-5p
- hsa-miR-6757-3p
- hsa-miR-6808-5p
- hsa-miR-6893-5p
- hsa-miR-92a-3p
- hsa-miR-940

microRNA set: development of secondary female sexual characteristics (GO:0046543)
